# endocardial cushion to mesenchymal transition involved in heart valve formation

Organism: Homo sapiens
Source: Gene Ontology annotations
Aspect: biological process
Evidence codes: IEA electronic annotation; ISS sequence or structural similarity

A transition where an endocardial cushion cell loses apical/basolateral polarity, severs intercellular adhesive junctions, degrades basement membrane components and becomes a migratory mesenchymal cell that will contribute to the formation of a cardiac valve.

Genes annotated directly (1):
- EFNA1 (ephrin A1): involved in, ISS; IEA

Identifier: GO:0003199
Synonyms: endocardial cushion to mesenchymal transition involved in valve formation
Parent terms: is a endocardial cushion to mesenchymal transition; part of heart valve formation
